Set: Glutamine
Organism: Homo sapiens
Source: Harmonizome dataset MW Enzyme Metabolite Associations
Set type: metabolite
Association: protein-metabolite associations from low-throughput or high-throughput metabolomics studies
Measurement: association by data aggregation
Link: https://www.kegg.jp/entry/C00064

Genes (14):
- CTPS2 (CTP synthase 2)
- EPRS1 (glutamyl-prolyl-tRNA synthetase 1)
- PFAS (phosphoribosylformylglycinamidine synthase)
- ASNS (asparagine synthetase (glutamine-hydrolyzing))
- PPAT (phosphoribosyl pyrophosphate amidotransferase)
- GMPS (guanosine monophosphate synthase)
- GFPT1 (glutamine--fructose-6-phosphate transaminase 1)
- GLS (glutaminase)
- CTPS1 (CTP synthase 1)
- GLS2 (glutaminase 2)
- GLUL (glutamate-ammonia ligase)
- NADSYN1 (NAD synthetase 1)
- GFPT2 (glutamine--fructose-6-phosphate transaminase 2)
- CAD (carbamoyl-phosphate synthetase 2, aspartate transcarbamylase, and dihydroorotase)
